# cerebellar atrophy, visual impairment, and psychomotor retardation

Organism: Xenopus laevis
Source: Alliance of Genome Resources disease annotations
Evidence codes: IEA electronic annotation

A syndrome that is characterized by cerebellar atrophy, visual impairment and psychomotor retardation and that has material basis in homozygous mutation in the EMC1 gene on chromosome 1p36.

Associated genes (2):
- emc1.L (ER membrane protein complex subunit 1 L homeolog): implicated via orthology, IEA based on EMC1 (Hsa)
- emc1.S (ER membrane protein complex subunit 1 S homeolog): implicated via orthology, IEA based on EMC1 (Hsa)

Identifier: DOID:0081276
Synonyms: CAVIPMR; EMC1-RELATED CONDITION; EMC1-RELATED DISORDER
Parent terms: is a autosomal recessive disease; is a syndrome; is a Vision Disorders; is a Psychomotor Disorders; is a primary cerebellar degeneration
